Organism: Rattus norvegicus
Source: Gene Ontology annotations
Aspect: cellular component
Evidence codes: IBA biological aspect of ancestor; IDA direct assay; IEA electronic annotation; IPI physical interaction; ISO sequence orthology

Genes annotated directly (2):
- Nsfl1c (NSFL1 cofactor): part of, IPI with Vcp PMID:10811609; IPI with UniProtKB:Q01853 PMID:12847084; IPI PMID:16601695; IPI with Vcp PMID:9214505; 3 more
- Vcp (valosin-containing protein): part of, IPI with Nsfl1c PMID:10811609; IPI PMID:16601695; IPI with Nsfl1c PMID:9214505; IEA; 1 more

Complexes and other annotated entities (1):
- Vcp-Nsfl1c AAA ATPase complex: part of, IDA PMID:9214505

GO term: VCP-NSFL1C complex
A protein complex between the ATPase VCP (p97) and its cofactor p47 (NSFL1C). In human, the protein complex consists of one homotrimer of NSFL1C/p47 per homohexamer of VCP/p97.
Identifier: GO:1990730
Synonyms: p97-p47 complex
Parent terms: is a protein-containing complex; part of cytoplasm
